Gene-disease associations from all sources, text mining included, DisGeNET
Organism: Homo sapiens
Each line gives the genes, then the name.

ALX4 -> FRONTONASAL DYSPLASIA 2
ALX1 -> FRONTONASAL DYSPLASIA 3
CHCHD10 -> FRONTOTEMPORAL DEMENTIA AND/OR AMYOTROPHIC LATERAL SCLEROSIS 2
SQSTM1, MRNIP -> FRONTOTEMPORAL DEMENTIA AND/OR AMYOTROPHIC LATERAL SCLEROSIS 3
TBK1 -> FRONTOTEMPORAL DEMENTIA AND/OR AMYOTROPHIC LATERAL SCLEROSIS 4
TARDBP -> FRONTOTEMPORAL DEMENTIA WITH TDP43 INCLUSIONS, TARDBP-RELATED
TARDBP -> FRONTOTEMPORAL LOBAR DEGENERATION WITH TDP43 INCLUSIONS, TARDBP-RELATED
TARDBP -> FTLD-TDP, TARDBP-RELATED
RDH5 -> FUNDUS ALBIPUNCTATUS, AUTOSOMAL RECESSIVE
GLA, RPL36A-HNRNPH2 -> Fabry Disease, Cardiac Variant
ESR1 -> Facet joint arthrosis
C9 -> Facial Dermatoses
GLI2, SHH -> Facial Dysmorphism with Multiple Malformations
CD38, OXTR, STX1A, EBNA1BP2 -> Facial Hemiatrophy
ADCY5, SPTBN2, ATP13A2, PPP2R2B, PRKCG -> Facial Myokymia
DDB2 -> Facial Neoplasms
AMPH -> Facial Nerve Diseases
BNIP3, MIR145 -> Facial Neuritis
POMC -> Facial Palsy, Lower Motor Neuron
POMC -> Facial Palsy, Upper Motor Neuron
DHCR7, OFD1 -> Facial capillary hemangioma
MAGT1 -> Facial dysmorphism, mild
ALDH2 -> Facial flushing after alcohol intake
TPP1, TBX15, WNT4, HGSNAT -> Facial hirsutism
AKT1, GJA1, PTDSS1, AMER1 -> Facial hyperostosis
SLC26A2 -> Facial midline hemangioma
SCN4A -> Facial muscle hypertrophy
KCNMA1, ADSS1, KCNMA1-AS1 -> Facial muscle weakness of muscles innervated by CN VII
SOD1 -> Facial onset sensory and motor neuronopathy syndrome
SOST -> Facial palsy secondary to cranial hyperostosis
HOXB1 -> Facial paresis, hereditary, congenital
HIBCH -> Facial shape deformation
BLM, SOX18 -> Facial telangiectasia in butterfly midface distribution
HRAS, SRCAP -> Facial wart
ATXN3 -> Facial-lingual fasciculations
ABCC8 -> Factitious hypoglycemia
F2 -> Factor II deficiency
F5, MTHFR -> Factor II mutation
PROC -> Factor VIII Inactivation
F10, F2, BRAF, COX8A, F9 -> Factor X Deficiency
